negative regulation of platelet-derived growth factor receptor signaling pathway
Macaca mulatta, Gene Ontology annotations

Any process that stops, prevents, or reduces the frequency, rate or extent of the platelet-derived growth factor receptor signaling pathway.

Identifier: GO:0010642
Synonyms: negative regulation of platelet-derived growth factor receptor signalling pathway
Parent terms: is a negative regulation of signal transduction; is a regulation of platelet-derived growth factor receptor signaling pathway
Regulates: negatively regulates platelet-derived growth factor receptor signaling pathway
Child terms with annotated genes: negative regulation of platelet-derived growth factor receptor-alpha signaling pathway (1); negative regulation of platelet-derived growth factor receptor-beta signaling pathway (1)
Aspect: biological process
Evidence codes: IBA biological aspect of ancestor; IEA electronic annotation; ISS sequence or structural similarity

Genes annotated directly (2):
- ADIPOQ (adiponectin, C1Q and collagen domain containing): involved in, IEA; IBA; ISS
- APOD (apolipoprotein D): involved in, IEA; ISS

Genes annotated directly: involved in, IEA (6):
NHERF1 APOE HGS PTGIR SNCA PTPRJ

Further genes annotated to more specific terms (1):
MYOCD
